# Coxsackievirus B4 full_polyprotein 1..2183

Organism: Homo sapiens
Source: Enrichr library Virus-Host PPI P-HIPSTer 2020
Set type: human proteins that interact, or are predicted to interact, with a virus or viral protein
Resource: http://phipster.org/

Genes (114):
ACTA1, ACTB, APOH, APP, ARHGEF11, ARHGEF4, ATM, ATP1B1, B2M, BAG3, BRCA1, C1R, C1S, C2, C4BPA, C6, CBX5, CD101, CD46, CD55, CD8A, CD8B, CDK2, CFB, CFH,
CFHR1, CFHR3, CFHR4, CFHR5, CMAS, CR2, CSMD1, CSMD2, CSMD3, CSNK2A1, CSNK2A2, CTNNB1, CUL1, CUL3, CUL4B, DAAM1, DIDO1, EGFR, EIF2A, ELAVL1, ENAH, EP300, ESR1, EVL, EZR,
F13B, FASLG, FBLN7, FBXO11, FN1, GABBR1, GRB2, GSK3B, HLA-DMA, ICAM1, ICAM2, ICAM4, ITGA4, ITSN1, LILRB1, LILRB2, MASP2, NMT1, NOTCH1, NPM1, PAPPA2, PDE4D, PFAS, RAD23B, SELE,
SELL, SELP, SEZ6, SEZ6L, SEZ6L2, SFN, SMURF1, SOS2, SQSTM1, SRC, SRPK2, SRPX, STAT1, STAT3, SUMO1, SUMO2, SUSD4, SVEP1, TAPBP, TARS1, TERF1, TERF2, TP53, TPO, TRIB3,
TRIM28, UBC, UBD, VARS1, VCAM1, VCAN, VSTM2B, WASF1, YWHAB, YWHAE, YWHAG, YWHAH, YWHAQ, YWHAZ
